Organism: Homo sapiens
Source: Enrichr library Enrichr Users Contributed Lists 2020
Set type: gene lists contributed by users
Resource: https://maayanlab.cloud/Enrichr

Genes (359):
TUSC2, CEACAM1, GADD45G, PHLDA1, SOCS7, CD79A, CHADL, WFIKKN1, ZFAND2A, TM4SF19, SCUBE3, A3GALT2, DOK7, JUNB, MDM2, ZBTB2, ZBTB10, RAB5A, NMB, KCTD18, FBXO32, SIAH2, TTLL3, ADAM8, TRIM47,
DYRK1B, EIF2B2, EFR3B, SLC5A3, TSC22D2, NDOR1, PYCR1, ANGPTL4, HSP90AA4P, TRMT10C, SYTL1, RHOF, CSRNP1, IER5, CD74, DDIAS, UBE2B, CEACAM5, SEMA6A, P2RX7, HSP90AB1, SERPINE1, ISG20, LY6G6C, ADNP2,
CCNG2, LY6G5B, TAOK3, NOTCH1, PSG6, RILP, MFSD8, RAB40C, BCL2L11, ZNFX1, PPP1R13L, RNF225, B3GALT4, TUBB4A, PDZD7, CDO1, UPK1A, SPP1, XIRP1, MIEF1, CNPPD1, ZBTB21, UNC5B, NFIL3, PRKCG,
EDA2R, FBXL12, YY1, GHRL, MANSC1, TRIM72, TRIB3, PSG7, GLA, RC3H1, CYP26B1, IRAK2, CHD2, HECA, DND1, CUZD1, RBM15, HSPB2, IST1, SRGAP1, IKZF4, SLC1A4, CCDC186, PYGM, HSPA1A,
CEACAM7, HMCN2, EIF4H, SNAI2, UNCX, CCDC73, TAF9, AMMECR1L, IFITM5, XYLB, GPR62, DNAJB4, CEP295NL, ENC1, NFE2L3, MYBL1, CHAC1, CCDC117, ZBTB38, LYPD3, CLU, PIP5KL1, HSP90AB3P, IRS2, HSPB8,
SAMD11, HSPH1, OPN1SW, PTP4A1, ABCG4, SETD5, TSLIG3C, SGK1, ZKSCAN5, AVP, NOXRED1, GDF15, NEU3, REL, UBB, KLF11, PPM1D, ZFP36L1, BAMBI, SOX9, PPP1R15A, SOCS3, DENND2C, HOXA5, PHF13,
CHKA, DDIT4, BTG2, FOXRED2, TRAF6, EID3, FOXO3, CHORDC1, BEST2, SDHC, ARID5A, TMC4, ATF3, TNFAIP3, CFLAR, TBC1D9, LYL1, ARL4D, VEZF1, NDRG4, DNAJB7, PGF, GDAP1L1, ZFP36, PPP1R15B,
ZBTB32, ELL3, NR1D1, HES1, RRAS, RND3, ZSCAN29, ZDHHC12, PLD4, HOXA9, TRMT1L, HSP90AA1, GJA3, GADD45B, ANKRD34A, ASPRV1, FERMT3, PLK2, ELMOD3, PSG9, PNRC1, DNAJB9, ID1, EVA1C, CRYAB,
HPX, UBE2G2, PTPRCAP, YPEL2, BBC3, TCTN1, BTBD17, TOMT, CDKN1A, FNIP1, PHF3, MBTD1, DUSP8, LSM12, SIX4, TM6SF2, SESN2, KIF5A, RCSD1, NEUROG2, TNFRSF19, BSDC1, ALG11, CDKN2AIP, MED26,
GTSE1, PPP1R10, ACRBP, CLCF1, CXCL10, VGLL4, HSPB1, RHOB, RAG1, CDH24, DUSP10, TNNI1, PHLDB3, CD68, EFNB3, PLCXD2, CPEB2, SPRED3, JUND, TXNIP, XPNPEP3, PSG8, IL17C, HSPA1B, IFITM10,
MAFK, DCAF10, CLDN15, CEACAM6, HLX, SNIP1, MAFF, FBXO36, JUN, HOXA7, SARAF, PRRG4, CRABP2, LMAN1L, SERPINH1, MTF1, DIRAS1, BSX, DEDD2, MXD4, CSF3, PCF11, BLCAP, TNN, SDE2,
DPM1, SLC7A11, HMOX1, MOGAT2, SPHK1, SLC25A22, BAG3, PSG4, ITGA10, RORA, WDR37, NR4A3, OSER1, SKIL, GGN, SNX16, JMJD1C, MAGEE1, TUBGCP4, VEGFA, OTUB2, GOLT1B, BET1L, SLC35F5, SLC30A1,
DDN, CBFA2T3, SPTY2D1, SLC5A5, PSG1, ABHD18, KCTD20, TPPP3, CPM, FBXW7, KANK3, GJC2, MXD1, TBXA2R, ZBTB11, PHF5A, KPTN, SMAD7, HSPA4L, ATG14, HOXA1, USPL1, FOSB, MYO1G, SERTAD3,
CTSK, ORMDL3, IER2, LPIN1, AMOTL2, FXR1, ADAM1B, BTG1, SLC16A8, DUSP1, SLC25A47, PSG3, DNAJB1, SWT1, APOM, DDIT4L, CEBPG, BTBD2, NNAT, KLF4, HOXA3, TGIF1, SLC38A2, RLF, FOSL2,
NPPB, LRTOMT, FOS, RDH5, CCDC81, KLF6, SLC19A2, KCNK5, CREBRF

Gene list: heat shock for tumor
